GO term: mitochondrion-endoplasmic reticulum membrane tether activity
Species: Mus musculus
Database: Gene Ontology annotations
Description: The binding activity of a molecule that brings together a mitochondrial outer membrane and an ER membrane either via membrane lipid binding or by interacting with a mitochondrial outer membrane protein, to establish or maintain the localization of the mitochondrion.
Identifier: GO:0140474
Synonyms: endoplasmic reticulum-mitochondrion membrane adaptor activity; endoplasmic reticulum-mitochondrion membrane tether activity; ER-mitochondrion membrane adaptor activity; ER-mitochondrion membrane tether activity; mitochondrion-endoplasmic reticulum membrane adaptor activity; mitochondrion-ER membrane adaptor activity
Parent terms: is a endoplasmic reticulum-organelle membrane tether activity
Aspect: molecular function
Evidence codes: IDA direct assay; IEA electronic annotation; IMP mutant phenotype; ISO sequence orthology; ISS sequence or structural similarity

Genes annotated directly (2):
- Selenon (selenoprotein N): enables, IMP (part of calcium ion transmembrane import into cytosol) PMID:32661288
- Pdzd8 (PDZ domain containing 8): enables, IDA PMID:29097544; IDA PMID:32686675; IMP PMID:39069376; IEA; 2 more
